pontocerebellar hypoplasia, type 12
Homo sapiens, GenCC gene-disease validity submissions

Identifier: MONDO:0032643

Genes (1):
- COASY (Coenzyme A synthase): limited (autosomal recessive, Ambry Genetics); strong (autosomal recessive, Labcorp Genetics (formerly Invitae)) PMID:30089828 PMID:35499143; supportive (autosomal recessive, Orphanet) PMID:30089828 PMID:36495139
